Organism: Homo sapiens
Source: miEAA, GO Annotations indirect mature

microRNAs (922):
hsa-miR-548ar-3p, hsa-miR-302b-3p, hsa-miR-647, hsa-miR-6132, hsa-miR-548av-5p, hsa-miR-4482-3p, hsa-miR-185-3p, hsa-miR-4709-5p, hsa-miR-4733-3p, hsa-miR-449c-5p, hsa-miR-606, hsa-miR-6778-5p, hsa-miR-548ay-5p, hsa-miR-4654, hsa-miR-2114-3p, hsa-miR-1185-2-3p, hsa-miR-217-5p, hsa-miR-3125, hsa-miR-3148, hsa-miR-570-3p, hsa-miR-548ab, hsa-miR-6785-5p, hsa-miR-3689a-3p, hsa-miR-23b-3p, hsa-miR-3168,
hsa-miR-665, hsa-miR-4271, hsa-miR-302e, hsa-miR-656-3p, hsa-miR-1253, hsa-miR-144-3p, hsa-miR-450b-5p, hsa-miR-1178-3p, hsa-miR-513c-3p, hsa-miR-361-5p, hsa-miR-181a-5p, hsa-miR-5683, hsa-miR-92a-3p, hsa-miR-4662a-5p, hsa-miR-4716-3p, hsa-let-7c-5p, hsa-miR-4266, hsa-miR-1246, hsa-miR-486-5p, hsa-miR-7-5p, hsa-miR-29b-3p, hsa-miR-543, hsa-miR-3609, hsa-miR-378j, hsa-miR-221-3p,
hsa-let-7a-5p, hsa-miR-646, hsa-miR-3663-5p, hsa-miR-3619-5p, hsa-miR-6771-3p, hsa-miR-663b, hsa-miR-548y, hsa-miR-6133, hsa-miR-25-3p, hsa-miR-124-3p, hsa-miR-3127-3p, hsa-miR-577, hsa-miR-4803, hsa-miR-599, hsa-miR-3122, hsa-miR-511-3p, hsa-miR-1278, hsa-miR-98-3p, hsa-miR-3065-3p, hsa-miR-181a-2-3p, hsa-miR-8485, hsa-miR-33a-5p, hsa-miR-331-3p, hsa-miR-155-5p, hsa-miR-6788-5p,
hsa-miR-5582-3p, hsa-miR-4784, hsa-miR-3154, hsa-miR-372-3p, hsa-miR-3613-3p, hsa-miR-4472, hsa-miR-3120-3p, hsa-miR-153-5p, hsa-miR-4676-5p, hsa-miR-6499-3p, hsa-miR-302a-5p, hsa-miR-4648, hsa-miR-675-5p, hsa-miR-4799-5p, hsa-miR-648, hsa-miR-6768-3p, hsa-miR-32-5p, hsa-miR-6818-3p, hsa-miR-4524b-5p, hsa-miR-4723-5p, hsa-miR-6810-3p, hsa-miR-30c-2-3p, hsa-miR-505-5p, hsa-miR-373-3p, hsa-miR-6770-5p,
hsa-miR-5197-3p, hsa-miR-4430, hsa-miR-374b-3p, hsa-miR-6735-5p, hsa-miR-449b-3p, hsa-miR-640, hsa-miR-19b-3p, hsa-miR-26b-5p, hsa-miR-411-3p, hsa-miR-548as-5p, hsa-miR-1293, hsa-miR-1910-5p, hsa-miR-1185-1-3p, hsa-miR-7108-5p, hsa-miR-6165, hsa-miR-670-3p, hsa-miR-21-5p, hsa-miR-6736-5p, hsa-miR-770-5p, hsa-miR-3163, hsa-miR-488-3p, hsa-miR-518c-5p, hsa-miR-421, hsa-miR-4673, hsa-miR-500a-3p,
hsa-miR-744-3p, hsa-miR-548z, hsa-miR-1910-3p, hsa-miR-567, hsa-miR-424-5p, hsa-miR-548aj-3p, hsa-miR-6738-3p, hsa-miR-6747-3p, hsa-miR-5010-5p, hsa-miR-147a, hsa-miR-510-5p, hsa-miR-1258, hsa-miR-4468, hsa-miR-4513, hsa-miR-1244, hsa-miR-4425, hsa-miR-670-5p, hsa-miR-15b-5p, hsa-miR-761, hsa-miR-5010-3p, hsa-miR-7158-5p, hsa-miR-4668-5p, hsa-miR-514a-3p, hsa-miR-379-5p, hsa-miR-296-3p,
hsa-miR-4775, hsa-miR-6811-3p, hsa-miR-1321, hsa-miR-377-5p, hsa-miR-6824-5p, hsa-miR-6509-3p, hsa-miR-5186, hsa-miR-548am-3p, hsa-miR-8068, hsa-miR-4796-3p, hsa-miR-3714, hsa-miR-1343-5p, hsa-miR-143-3p, hsa-miR-548a-5p, hsa-miR-339-5p, hsa-miR-633, hsa-miR-1303, hsa-miR-4665-5p, hsa-miR-4782-5p, hsa-miR-769-5p, hsa-miR-616-5p, hsa-miR-7111-5p, hsa-miR-2467-3p, hsa-miR-9-5p, hsa-miR-1297,
hsa-miR-378a-5p, hsa-miR-6826-3p, hsa-miR-889-3p, hsa-miR-6733-3p, hsa-miR-4477a, hsa-miR-944, hsa-miR-590-3p, hsa-miR-6763-5p, hsa-miR-5580-3p, hsa-miR-6851-5p, hsa-miR-188-5p, hsa-miR-4421, hsa-miR-6880-5p, hsa-miR-571, hsa-miR-5696, hsa-miR-6776-5p, hsa-miR-520d-3p, hsa-miR-6739-5p, hsa-miR-92a-2-5p, hsa-miR-1233-3p, hsa-miR-1911-3p, hsa-miR-29c-3p, hsa-miR-7976, hsa-miR-6795-5p, hsa-miR-3910,
hsa-miR-519c-3p, hsa-miR-218-5p, hsa-miR-4789-3p, hsa-miR-3666, hsa-miR-4646-3p, hsa-miR-559, hsa-miR-4745-5p, hsa-miR-155-3p, hsa-miR-548bb-5p, hsa-let-7b-3p, hsa-miR-4537, hsa-miR-548ar-5p, hsa-miR-2392, hsa-miR-1266-3p, hsa-miR-6799-3p, hsa-miR-2054, hsa-miR-501-5p, hsa-miR-4676-3p, hsa-miR-98-5p, hsa-miR-1225-3p, hsa-miR-6815-3p, hsa-miR-627-3p, hsa-miR-342-3p, hsa-miR-6836-5p, hsa-miR-135b-5p,
hsa-miR-196a-5p, hsa-miR-1306-5p, hsa-miR-7843-5p, hsa-miR-5698, hsa-miR-6790-3p, hsa-miR-4701-5p, hsa-miR-6829-5p, hsa-miR-512-3p, hsa-miR-34c-5p, hsa-miR-7156-5p, hsa-miR-1261, hsa-miR-873-5p, hsa-miR-548w, hsa-miR-101-3p, hsa-miR-6086, hsa-miR-214-5p, hsa-let-7f-1-3p, hsa-miR-7852-3p, hsa-miR-521, hsa-miR-1199-5p, hsa-miR-200c-3p, hsa-miR-548bb-3p, hsa-miR-5584-3p, hsa-miR-6805-3p, hsa-miR-6838-5p,
hsa-miR-211-5p, hsa-miR-548x-5p, hsa-miR-556-5p, hsa-miR-1275, hsa-miR-3689d, hsa-miR-6885-3p, hsa-miR-5691, hsa-miR-6858-3p, hsa-miR-1914-5p, hsa-miR-195-5p, hsa-miR-6739-3p, hsa-miR-520h, hsa-miR-365b-3p, hsa-miR-6083, hsa-miR-548b-3p, hsa-miR-4463, hsa-miR-4645-5p, hsa-miR-3136-5p, hsa-miR-4662a-3p, hsa-miR-10b-5p, hsa-miR-4691-5p, hsa-miR-548j-5p, hsa-miR-1226-3p, hsa-miR-320c, hsa-miR-548l,
hsa-miR-1468-3p, hsa-miR-4735-5p, hsa-miR-520b-3p, hsa-miR-6853-3p, hsa-miR-197-5p, hsa-miR-605-5p, hsa-miR-96-5p, hsa-miR-107, hsa-miR-367-3p, hsa-miR-4639-5p, hsa-miR-6887-5p, hsa-miR-5583-3p, hsa-miR-4481, hsa-miR-4635, hsa-miR-329-3p, hsa-miR-3688-3p, hsa-miR-6848-3p, hsa-miR-6887-3p, hsa-miR-1304-5p, hsa-miR-548ah-3p, hsa-miR-3192-5p, hsa-miR-450a-1-3p, hsa-miR-379-3p, hsa-miR-376a-3p, hsa-miR-4755-5p,
hsa-miR-6077, hsa-miR-875-5p, hsa-miR-3689b-3p, hsa-miR-31-5p, hsa-miR-200a-3p, hsa-miR-1285-3p, hsa-miR-4684-5p, hsa-miR-488-5p, hsa-let-7a-3p, hsa-miR-6857-3p, hsa-miR-548au-5p, hsa-miR-190a-3p, hsa-miR-4656, hsa-miR-27a-3p, hsa-miR-548d-3p, hsa-miR-15b-3p, hsa-miR-3672, hsa-miR-4770, hsa-miR-766-5p, hsa-miR-181c-5p, hsa-miR-548ax, hsa-miR-129-5p, hsa-miR-5699-3p, hsa-miR-3140-3p, hsa-miR-221-5p,
hsa-miR-3606-5p, hsa-miR-6069, hsa-miR-570-5p, hsa-miR-34c-3p, hsa-miR-512-5p, hsa-miR-6751-3p, hsa-miR-7847-3p, hsa-miR-548f-5p, hsa-miR-4298, hsa-miR-495-5p, hsa-miR-6888-5p, hsa-miR-148a-3p, hsa-miR-18a-3p, hsa-miR-212-5p, hsa-miR-92b-3p, hsa-miR-4510, hsa-miR-5694, hsa-miR-5706, hsa-miR-6818-5p, hsa-miR-20b-5p, hsa-miR-6867-5p, hsa-miR-520g-3p, hsa-miR-10a-5p, hsa-miR-6855-3p, hsa-miR-23a-3p,
hsa-miR-497-5p, hsa-miR-20a-5p, hsa-miR-3177-5p, hsa-miR-6808-5p, hsa-miR-661, hsa-miR-6780b-5p, hsa-miR-548ae-3p, hsa-miR-4264, hsa-miR-519d-3p, hsa-miR-6779-5p, hsa-miR-6760-5p, hsa-miR-6883-5p, hsa-miR-4747-5p, hsa-miR-1233-5p, hsa-miR-6765-5p, hsa-miR-34b-5p, hsa-miR-4466, hsa-miR-1292-3p, hsa-miR-573, hsa-miR-3937, hsa-miR-548ba, hsa-miR-513a-3p, hsa-miR-6511a-5p, hsa-miR-520c-3p, hsa-miR-2052,
hsa-miR-340-5p, hsa-miR-605-3p, hsa-miR-6756-5p, hsa-miR-581, hsa-miR-4257, hsa-miR-510-3p, hsa-miR-3189-3p, hsa-miR-1249-5p, hsa-miR-4473, hsa-miR-4739, hsa-miR-493-3p, hsa-miR-203b-3p, hsa-miR-210-3p, hsa-miR-1322, hsa-miR-4483, hsa-miR-4725-3p, hsa-miR-1247-3p, hsa-miR-6512-3p, hsa-miR-197-3p, hsa-miR-6820-3p, hsa-miR-4517, hsa-miR-30a-5p, hsa-miR-3529-5p, hsa-miR-575, hsa-miR-6832-3p,
hsa-miR-486-3p, hsa-miR-1271-5p, hsa-miR-6088, hsa-miR-1206, hsa-miR-4764-5p, hsa-miR-324-5p, hsa-miR-574-5p, hsa-miR-146b-5p, hsa-miR-873-3p, hsa-miR-192-5p, hsa-miR-6134, hsa-miR-6507-5p, hsa-miR-34a-3p, hsa-miR-8073, hsa-miR-3150a-3p, hsa-miR-3130-3p, hsa-miR-194-5p, hsa-miR-6859-5p, hsa-miR-99b-3p, hsa-miR-3144-3p, hsa-miR-6869-5p, hsa-miR-4262, hsa-miR-369-3p, hsa-miR-99a-5p, hsa-miR-1913,
hsa-miR-8064, hsa-miR-660-5p, hsa-miR-6884-3p, hsa-miR-1229-5p, hsa-miR-769-3p, hsa-miR-548ac, hsa-miR-548f-3p, hsa-miR-6860, hsa-miR-6849-5p, hsa-miR-6510-5p, hsa-miR-6849-3p, hsa-miR-4768-3p, hsa-miR-4263, hsa-miR-4536-5p, hsa-miR-4698, hsa-miR-548au-3p, hsa-miR-6799-5p, hsa-miR-135a-5p, hsa-miR-5703, hsa-miR-4701-3p, hsa-miR-676-3p, hsa-miR-6516-5p, hsa-miR-6847-3p, hsa-miR-548aw, hsa-miR-1265,
hsa-miR-6752-3p, hsa-miR-653-5p, hsa-miR-584-3p, hsa-miR-5196-5p, hsa-miR-4438, hsa-miR-6823-3p, hsa-miR-3127-5p, hsa-miR-1262, hsa-miR-3175, hsa-miR-363-3p, hsa-miR-205-3p, hsa-miR-6830-5p, hsa-miR-4465, hsa-miR-4441, hsa-miR-92b-5p, hsa-miR-7977, hsa-miR-4289, hsa-miR-519a-3p, hsa-miR-4328, hsa-miR-30c-1-3p, hsa-miR-183-5p, hsa-miR-5692c, hsa-miR-129-1-3p, hsa-miR-509-3p, hsa-miR-6129,
hsa-miR-2355-5p, hsa-miR-548ah-5p, hsa-miR-5682, hsa-miR-4705, hsa-miR-1238-3p, hsa-miR-548aj-5p, hsa-miR-4495, hsa-miR-4769-5p, hsa-miR-7152-5p, hsa-miR-125b-5p, hsa-miR-6766-5p, hsa-miR-455-3p, hsa-miR-6879-5p, hsa-miR-4782-3p, hsa-miR-4277, hsa-miR-4632-5p, hsa-miR-6861-5p, hsa-miR-4726-3p, hsa-miR-548h-5p, hsa-miR-378a-3p, hsa-miR-491-5p, hsa-miR-892c-3p, hsa-miR-4717-5p, hsa-miR-4260, hsa-miR-6740-5p,
hsa-miR-3621, hsa-miR-505-3p, hsa-miR-103a-2-5p, hsa-miR-3681-5p, hsa-miR-664b-3p, hsa-miR-125a-3p, hsa-miR-26a-1-3p, hsa-miR-148b-5p, hsa-miR-938, hsa-miR-6878-5p, hsa-miR-6870-5p, hsa-miR-4746-3p, hsa-miR-489-3p, hsa-miR-659-3p, hsa-miR-6769b-5p, hsa-miR-526b-3p, hsa-miR-4797-3p, hsa-miR-1976, hsa-miR-106a-5p, hsa-miR-4514, hsa-miR-181b-5p, hsa-miR-5693, hsa-miR-6821-3p, hsa-miR-877-3p, hsa-miR-484,
hsa-miR-4762-3p, hsa-miR-3164, hsa-miR-126-5p, hsa-miR-383-3p, hsa-miR-346, hsa-miR-708-5p, hsa-miR-6843-3p, hsa-miR-548i, hsa-miR-483-3p, hsa-miR-6797-3p, hsa-miR-193b-3p, hsa-miR-548c-3p, hsa-miR-128-3p, hsa-miR-4729, hsa-miR-6745, hsa-miR-412-3p, hsa-miR-5690, hsa-miR-4789-5p, hsa-miR-6769a-5p, hsa-miR-766-3p, hsa-miR-3153, hsa-miR-557, hsa-miR-615-3p, hsa-miR-4524a-5p, hsa-miR-122-5p,
hsa-miR-181d-5p, hsa-miR-92a-1-5p, hsa-miR-591, hsa-miR-4295, hsa-miR-3940-3p, hsa-miR-2682-5p, hsa-miR-5011-5p, hsa-miR-424-3p, hsa-miR-625-5p, hsa-miR-6807-5p, hsa-miR-548e-3p, hsa-miR-3132, hsa-miR-3179, hsa-miR-4436b-3p, hsa-miR-3913-5p, hsa-miR-548ae-5p, hsa-miR-876-3p, hsa-let-7e-3p, hsa-miR-410-3p, hsa-miR-548ad-5p, hsa-miR-4446-3p, hsa-miR-513a-5p, hsa-miR-409-3p, hsa-miR-6782-5p, hsa-miR-4434,
hsa-miR-3973, hsa-miR-106a-3p, hsa-miR-6801-3p, hsa-miR-3916, hsa-miR-4446-5p, hsa-miR-224-5p, hsa-miR-582-3p, hsa-miR-203a-3p, hsa-miR-302c-3p, hsa-miR-4738-3p, hsa-miR-3124-3p, hsa-miR-1827, hsa-miR-5692a, hsa-miR-660-3p, hsa-miR-6842-3p, hsa-miR-6893-5p, hsa-miR-548ag, hsa-miR-301b-3p, hsa-miR-6720-5p, hsa-miR-4643, hsa-miR-5193, hsa-miR-466, hsa-miR-375-3p, hsa-miR-451b, hsa-miR-4423-3p,
hsa-miR-542-5p, hsa-miR-539-5p, hsa-miR-6825-5p, hsa-miR-452-5p, hsa-miR-3678-3p, hsa-miR-3680-3p, hsa-miR-548d-5p, hsa-miR-668-3p, hsa-miR-1-3p, hsa-miR-1227-5p, hsa-miR-4637, hsa-miR-4455, hsa-miR-182-5p, hsa-miR-6835-3p, hsa-miR-520f-3p, hsa-miR-548j-3p, hsa-miR-409-5p, hsa-miR-6792-5p, hsa-miR-205-5p, hsa-miR-3194-3p, hsa-miR-3606-3p, hsa-miR-1287-5p, hsa-miR-29a-3p, hsa-let-7e-5p, hsa-miR-5585-5p,
hsa-miR-93-5p, hsa-miR-198, hsa-miR-4261, hsa-miR-4670-3p, hsa-miR-382-5p, hsa-miR-3679-3p, hsa-miR-182-3p, hsa-miR-4272, hsa-miR-4284, hsa-miR-504-3p, hsa-miR-4282, hsa-miR-3612, hsa-miR-653-3p, hsa-miR-5006-3p, hsa-miR-1257, hsa-miR-6742-3p, hsa-miR-623, hsa-miR-34b-3p, hsa-miR-6735-3p, hsa-miR-6081, hsa-miR-3686, hsa-miR-151a-5p, hsa-miR-604, hsa-miR-130a-3p, hsa-miR-6845-5p,
hsa-miR-3529-3p, hsa-miR-7150, hsa-miR-149-5p, hsa-miR-6127, hsa-miR-548am-5p, hsa-miR-940, hsa-miR-6804-5p, hsa-miR-942-5p, hsa-miR-3664-3p, hsa-miR-1273h-5p, hsa-miR-139-5p, hsa-miR-6792-3p, hsa-miR-193a-3p, hsa-miR-3135b, hsa-miR-5697, hsa-miR-3173-5p, hsa-miR-4732-3p, hsa-miR-4496, hsa-miR-323a-5p, hsa-miR-377-3p, hsa-miR-5579-5p, hsa-miR-30b-3p, hsa-miR-765, hsa-miR-423-5p, hsa-miR-374b-5p,
hsa-miR-6732-3p, hsa-miR-136-5p, hsa-miR-4252, hsa-miR-3616-5p, hsa-miR-4706, hsa-miR-185-5p, hsa-miR-582-5p, hsa-miR-214-3p, hsa-miR-3159, hsa-miR-6130, hsa-miR-425-5p, hsa-miR-764, hsa-miR-142-3p, hsa-miR-7151-5p, hsa-miR-93-3p, hsa-miR-548ai, hsa-miR-6839-5p, hsa-miR-6734-3p, hsa-miR-363-5p, hsa-miR-3925-5p, hsa-miR-644a, hsa-miR-216a-5p, hsa-miR-429, hsa-miR-3128, hsa-miR-335-5p,
hsa-miR-6749-3p, hsa-miR-4753-5p, hsa-miR-6758-5p, hsa-miR-6864-3p, hsa-miR-520a-3p, hsa-miR-5004-3p, hsa-miR-1250-3p, hsa-miR-6856-5p, hsa-miR-4525, hsa-miR-1228-3p, hsa-miR-6730-5p, hsa-miR-548n, hsa-miR-223-5p, hsa-miR-6073, hsa-miR-498-5p, hsa-miR-4677-5p, hsa-miR-301a-3p, hsa-miR-2355-3p, hsa-miR-454-3p, hsa-miR-6513-5p, hsa-miR-6756-3p, hsa-miR-4743-5p, hsa-miR-4704-3p, hsa-miR-545-3p, hsa-miR-503-5p,
hsa-miR-561-5p, hsa-miR-137-3p, hsa-miR-564, hsa-miR-6762-5p, hsa-miR-507, hsa-miR-548at-5p, hsa-miR-219a-1-3p, hsa-miR-4671-3p, hsa-miR-6823-5p, hsa-miR-1302, hsa-miR-6821-5p, hsa-miR-146b-3p, hsa-miR-6797-5p, hsa-miR-4530, hsa-miR-4762-5p, hsa-miR-548h-3p, hsa-miR-935, hsa-miR-6716-5p, hsa-miR-502-5p, hsa-miR-584-5p, hsa-miR-103a-3p, hsa-miR-1193, hsa-miR-877-5p, hsa-miR-3911, hsa-miR-3918,
hsa-miR-100-5p, hsa-miR-186-5p, hsa-miR-588, hsa-miR-4734, hsa-miR-24-3p, hsa-miR-7159-5p, hsa-miR-124-5p, hsa-miR-6874-3p, hsa-miR-19a-3p, hsa-miR-223-3p, hsa-miR-4273, hsa-miR-8085, hsa-miR-302f, hsa-miR-6895-3p, hsa-miR-548ak, hsa-miR-544a, hsa-miR-6076, hsa-miR-5681a, hsa-miR-6124, hsa-miR-514b-3p, hsa-miR-6731-5p, hsa-miR-365a-3p, hsa-miR-361-3p, hsa-miR-2681-5p, hsa-miR-496,
hsa-miR-4790-3p, hsa-miR-548c-5p, hsa-miR-6753-5p, hsa-miR-380-3p, hsa-miR-548g-5p, hsa-miR-7152-3p, hsa-miR-506-3p, hsa-miR-4795-3p, hsa-miR-4756-5p, hsa-miR-4516, hsa-miR-30d-5p, hsa-miR-6871-3p, hsa-miR-4791, hsa-miR-6733-5p, hsa-miR-939-5p, hsa-miR-650, hsa-miR-4451, hsa-miR-519b-3p, hsa-miR-17-5p, hsa-miR-760, hsa-miR-6783-5p, hsa-miR-215-5p, hsa-miR-6871-5p, hsa-miR-3192-3p, hsa-miR-1277-5p,
hsa-miR-6794-5p, hsa-miR-33a-3p, hsa-miR-151b, hsa-miR-548ao-5p, hsa-miR-6787-3p, hsa-miR-4433a-3p, hsa-miR-4325, hsa-miR-4259, hsa-miR-338-5p, hsa-miR-4302, hsa-miR-520e-3p, hsa-miR-4777-3p, hsa-miR-150-5p, hsa-miR-4668-3p, hsa-miR-595, hsa-miR-548aq-3p, hsa-miR-548ap-5p, hsa-miR-3668, hsa-miR-4692, hsa-miR-3150b-3p, hsa-miR-26a-5p, hsa-miR-27b-3p, hsa-miR-6872-3p, hsa-miR-3689c, hsa-miR-634,
hsa-miR-541-5p, hsa-miR-3667-3p, hsa-miR-219b-3p, hsa-miR-548az-3p, hsa-miR-4650-3p, hsa-miR-1272, hsa-miR-4447, hsa-miR-548x-3p, hsa-miR-487a-3p, hsa-miR-30c-5p, hsa-miR-433-3p, hsa-miR-590-5p, hsa-miR-200b-3p, hsa-miR-320a-3p, hsa-miR-4742-3p, hsa-miR-3201, hsa-miR-1305, hsa-miR-5197-5p, hsa-miR-887-5p, hsa-miR-150-3p, hsa-miR-548b-5p, hsa-miR-4795-5p, hsa-miR-548o-5p, hsa-miR-3613-5p, hsa-miR-4470,
hsa-miR-384, hsa-miR-5189-5p, hsa-miR-297, hsa-miR-298, hsa-miR-5586-3p, hsa-miR-548k, hsa-miR-500a-5p, hsa-miR-6886-3p, hsa-miR-7844-5p, hsa-miR-508-5p, hsa-miR-6831-3p, hsa-miR-212-3p, hsa-miR-199a-5p, hsa-miR-6514-3p, hsa-miR-16-5p, hsa-miR-149-3p, hsa-miR-324-3p, hsa-miR-3202, hsa-miR-186-3p, hsa-miR-141-3p, hsa-let-7f-2-3p, hsa-miR-208a-5p, hsa-miR-6894-3p, hsa-miR-6780a-5p, hsa-miR-3652,
hsa-miR-6873-5p, hsa-let-7b-5p, hsa-miR-204-5p, hsa-miR-7106-5p, hsa-miR-302a-3p, hsa-miR-130b-3p, hsa-miR-3187-5p, hsa-miR-146a-5p, hsa-miR-4680-3p, hsa-miR-6748-5p, hsa-miR-34a-5p, hsa-miR-4793-3p, hsa-miR-6795-3p, hsa-miR-302d-3p, hsa-miR-892b, hsa-miR-33b-5p, hsa-miR-744-5p, hsa-miR-4749-5p, hsa-miR-4722-5p, hsa-miR-5007-3p, hsa-miR-579-3p, hsa-miR-7151-3p, hsa-miR-548a-3p, hsa-miR-874-3p, hsa-miR-4699-3p,
hsa-miR-4728-5p, hsa-miR-3924, hsa-miR-6780b-3p, hsa-miR-4724-5p, hsa-miR-7-1-3p, hsa-miR-29a-5p, hsa-miR-576-5p, hsa-miR-548aq-5p, hsa-miR-4439, hsa-miR-551b-5p, hsa-miR-374a-5p, hsa-miR-616-3p, hsa-miR-106b-5p, hsa-miR-125a-5p, hsa-miR-15a-5p, hsa-miR-612, hsa-miR-1-5p, hsa-miR-6501-5p, hsa-miR-8054, hsa-miR-5692b, hsa-miR-593-3p, hsa-miR-208b-5p

microRNA set: positive regulation of protein ubiquitination (GO:0031398)
